gene acs tps
Homo sapiens, Enrichr library Enrichr Users Contributed Lists 2020

Set type: gene lists contributed by users
Resource: https://maayanlab.cloud/Enrichr

Genes (26):
- CCNA2 (cyclin A2)
- SMAD2 (SMAD family member 2)
- FN1 (fibronectin 1)
- LGALS1 (galectin 1)
- COL3A1 (collagen type III alpha 1 chain)
- IRF1 (interferon regulatory factor 1)
- IL23A (interleukin 23 subunit alpha)
- PPP2CA (protein phosphatase 2 catalytic subunit alpha)
- MSH2 (mutS homolog 2)
- SHC1 (SHC adaptor protein 1)
- CDK6 (cyclin dependent kinase 6)
- CDC16 (cell division cycle 16)
- GAPDH (glyceraldehyde-3-phosphate dehydrogenase)
- BCR (BCR activator of RhoGEF and GTPase)
- MYH11 (myosin heavy chain 11)
- VEGFA (vascular endothelial growth factor A)
- ANXA1 (annexin A1)
- IKBKG (inhibitor of nuclear factor kappa B kinase regulatory subunit gamma)
- TIMP1 (TIMP metallopeptidase inhibitor 1)
- ARF1 (ARF GTPase 1)
- FEN1 (flap structure-specific endonuclease 1)
- FGFR1 (fibroblast growth factor receptor 1)
- ATM (ATM serine/threonine kinase)
- CXCR4 (C-X-C motif chemokine receptor 4)
- PTK2 (protein tyrosine kinase 2)
- IFIT2 (interferon induced protein with tetratricopeptide repeats 2)
